microRNA set: secretory vesicle (GO:0099503)
Species: Arabidopsis thaliana
Database: miEAA, GO Annotations indirect mature

microRNAs (1):
- ath-miR408-3p
